Organism: Homo sapiens
Source: ChEA3 tissue library, heart
Content: genes co-expressed with the factor in samples of this tissue

Co-expressed genes (300):
AC009237.8 CAMK1D DTD1 SHOX LRRK2 PHTF1 ACSL5 PHF11 ABAT CFAP251 KATNIP CHCHD7 TMEM41A FJX1 CYB5R4 PTDSS1 SRA1 SBNO1 RP11-722G7.1 PAK2 IRF3 HERC2P3 KIAA1671 CXXC4 NHSL1
CMTM6 GRK2 PLEKHA6 NOTCH4 NAP1L4 THBS3 MELK DLEC1 BCL2L1 EHMT1 TINCR B2M HBD SYNPO2 MYL6 FCGR2A RPL21 SIAE AKIRIN2P1 MTCO3P28 MRPL57P7 OR5K3 RP11-548K12.9 RP11-380I10.3 RP11-740N7.3
RP11-102D18.1 RP11-3J11.1 RP1-66C13.1 TRBV24OR9-2 NR1H5P ELOCP23 IGHVII-74-1 CH17-212P11.6 GS1-388B5.6 ELOCP32 UBA52P9 CTBP2P1 RP11-362A1.2 AC006130.4 RP11-79C23.1 RP11-232A1.2 DASS-397D15.5 OR1A1 AGGF1P6 OR51F3P RP11-147B8.2 RPL30P9 ALDH7A1P4 RP11-738O11.12 MTND5P34
RP6-14C6.3 RP11-386D6.3 ATP5F1AP4 AC006539.6 CTC-280C13.1 OR10R1P GS1-309P15.3 RP11-103C3.2 RP11-576N17.6 AF228730.5 CDY22P REXO1L2P RP11-421N10.1 RP11-1109M24.15 SNRPGP19 XXBAC-BPG118E17.10 RPS26P5 XKRYP1 XKRYP2 CCNB1IP1P2 PSMB7P1 GPN3P1 YPEL5P1 AC103563.3 RP11-1008M1.1
OR7E97P RP11-250H24.7 AC010904.1 RP11-428G5.4 SNRPGP13 PRPS1P1 AC002127.2 OR51A6P OR8B2 RP11-701P16.3 CTC-575C13.3 RP11-69H14.9 SNX3P1Y RP11-9G10.1 RP6-166C19.14 OR2AP1 AC079907.1 RP11-428G5.1 RP11-428G5.6 RP11-435I10.6 RP4-593A12.1 MTND1P4 RP11-536C10.14 RP11-166J5.1 AP006294.2
CTD-2027G2.1 RPL12P46 OR7E130P RP11-111A24.1 OR52E6 UBE2Q2P8 ZNF519P2 FTH1P14 ZNF877P AC005741.2 HIRAP1 SFTPA3P CTC-311G1.2 RP11-508N22.11 AC002523.1 DEFB108C USP17L12 OR1L1 CCDC34P1 USP17L21 BNIP3P7 GS1-388B5.2 RPL39P29 HOXA10-HOXA9 RP11-275O18.1
UGT1A11P RP11-208C17.4 NF1P11 RP11-518K17.4 RP11-666O2.1 SSR1P1 AC011998.2 AC087392.1 ATP6V0CP2 RP11-485O14.1 AC018512.1 RP4-552O12.1 MRPS18BP1 RP11-776A13.2 RP11-944L7.6 RPL21P108 TRGJ1 TRGJ2 RP1-139G21.4 RP11-147I11.1 RP11-696N14.3 AC005609.2 AC010141.4 CTD-2616J11.15 USP17L27
USP17L28 USP17L29 USP17L30 USP17L5 VN1R25P RP11-213L8.1 RP11-489M13.2 RP11-513D4.3 AC069157.1 FAM218BP IGHVII-78-1 RP11-15D14.1 RP11-321E2.6 RP11-419N10.6 RP11-485B17.3 RFC5P1 NEK4P1 RP11-831F12.4 TRAJ25 RP11-37O16.8 TOMM22P6 RP3-481F12.1 KRTAP9-2 RP11-305F5.2 RP11-434D2.8
XXBAC-BPGBPG34I8.2 UBE2V1P3 RP11-185H22.1 TMEM97P2 OR2G2 OR7G1 RPL36P1 MTCYBP15 IFNA16 OR6C73P RP11-19P22.2 RP11-324E6.4 RP11-790I12.3 RP5-945F2.1 RPEP5 GNAI2P2 MEF2AP1 OR3A4P MAGEB6B HAUS6P2 IL6RP1 OR52A5 RP11-395N6.4 RP11-65B23.5 CH17-219N22.1
FAM27E4 OR2G6 RARRES2P10 RP11-1081L13.5 RP11-361F19.1 RP11-598D12.1 RP11-268G12.2 HNRNPDLP3 RP11-374M1.7 UBE2Q2P4Y UBE2Q2P5Y USP9YP35 HNRNPDLP1 MRPS17P5 TRBV7-7 RFC3P1 RP11-435I3.1 RNF138P2 OR5M14P RP11-130N24.2 RP11-11N6.1 RP11-308N19.5 TRAJ9 RPL39P25 RBPJP5
RP11-89C3.2 CDRT15P5 PRAMEF2 TRBV5-7 RP11-1396O13.14 RP11-439K3.4 AL662852.1 AL929561.1 BX248413.1 CR388407.1 CR547123.1 CR933783.1 RP11-983G14.2 MTND6P33 RP11-812E19.12 VN1R13P RAB28P2 RP11-338I24.1 OR4H12P KRTAP10-4 RP11-157F24.1 MTND3P3 RP11-355I22.8 CSN1S2AP RP11-265D19.8
HSFY5P OR6C74 CTC-788C1.2 OR2W5 MTCO2P31 AC010492.5 OR1S2 SDAD1P3 GTF3AP5 AC136896.2 IGLVIV-59 OR51A5P OR52J2P RP11-983G14.5 RP11-397A15.4 RP11-362B23.1 OR10D5P CTB-113I20.1 XKRY RP11-419C19.1 CYP3A137P CTD-2269E23.4 IGHV3-75 RPL17P35 RP11-665C14.1

Transcription factor: ZNF665 (zinc finger protein 665)
